Organism: Mus musculus (genes given as human orthologs)
Source: Harmonizome dataset Allen Brain Atlas Adult Mouse Brain Tissue Gene Expression Profiles
Set type: tissue
Association: gene-tissue associations by differential expression of gene across tissues
Measurement: gene expression by in situ hybridization

High expression (768):
COQ8A, RMC1, COG4, NSMCE3, LNX1, TELO2, SSX2IP, TIPE3, KPNA3, SLC25A51, FGFR1OP2, UQCRC2, RAB3IP, OXCT1, CAMK1D, SNX2, SH3BP5, IDH3A, VPS35, CHCHD5, SF3B5, EIF3H, CPT1C, TXNDC15, MINDY3,
DPH1, BORCS5, MYCL, ADORA1, DNAJC10, ZNF706, NARS2, SFSWAP, AP1S3, POLR2G, DLAT, DDX25, AP3D1, PTPRG, ZFC3H1, ARMCX2, NRP1, AK4, ADCY9, SYN2, IRF2, CZIB, ACSL4, FBXL8, RABGAP1L,
NEU1, ASCC2, CYB5R4, GDAP1L1, ARL1, GOLGA2, AGK, CDH24, RPL11, PJA2, FUCA1, TP73, SORT1, MGAT4C, NUP58, TSPYL1, BAZ1B, TIMM29, TMEM248, SERBP1, FLOT1, ATP6V1F, AQP11, TDRD5, MANEA,
SETD3, FBXO11, ARHGEF26, SRA1, PABPC1, ARSB, FOXN2, LZTR1, GRINA, TMED9, TRAIP, TAB2, CDC42SE2, CRLS1, ABCE1, TSNAX, GABRB3, DARS1, RPL7, TAF1B, MBOAT2, ITGA1, RPRD1A, PTP4A2, NUDT19,
WBP11, NPY2R, GNAQ, SCN8A, KLK8, RAB5IF, ELP2, NT5DC3, FLAD1, SERPINB2, CHRNA7, TENT4B, MEGF9, NECTIN3, KLHL28, CLIP1, ARHGEF25, SIRAL2, UNC5C, ARL16, NDUFAF4, MCTS1, UXS1, ZNF672, GALNT17,
TLE1, DDX56, CLSTN2, TRIM33, SOCS2, TTC36, SLC24A2, EIF2S1, POP5, THPO, OGFRL1, CLIP2, TRIT1, NR4A3, GGT7, FBXW4, PSD, FER, THYN1, RERG, TTC8, MTCH1, HIGD2A, WHR1, APEX1,
HNRNPC, MLF2, PKP2, AGAP3, TOMM6, ARID1B, DR1, AP3B2, SPATA4, NFKBIZ, MGAT4A, RPL18A, PDLIM5, TENT4A, CCBE1, AKAP13, TPRG1, OTULINL, DERL1, FYN, NDUFS4, RANBP9, AVIL, PEA15, TRAPPC3,
KLHL2, PFKFB2, FKRP, EXOC3, CRMP1, ERN2, CIBAR1, PHYH, ARL6IP1, TNMD, RNF14, HAUS6, SLC25A36, GADD45A, TNFRSF25, BANP, CYC1, COA3, NCKIPSD, PIH1D1, CPNE4, OSMR, SEC23A, MRPL11, RPS14,
E2F6, ARPC5, ENTREP2, SLK, ICA1, RAPGEF2, MRPS24, ATP5PD, WDR62, MTFP1, NIFK, P2RX7, EPHA6, ERCC3, BOK, GPR152, MED24, COL4A2, PHRF1, SMYD5, UQCR11, SLC1A5, SEMA5A, TOMM34, GABRA5,
CTTN, TANC1, SLC50A1, SLC2A6, WDR12, CFI, GPRASP1, MAGEB18, ST7, ARL6IP5, MRPS5, CDC14B, CRISPLD1, CASKIN1, BCL9, STIM2, RNF19A, RAP1B, ABHD6, ZFAT, IPO11, CARM1, TBC1D13, ATM, GABRA2,
SF3B3, DCC, KBTBD2, RECQL5, DDX54, CHMP2B, TWIST1, SCIN, FGF13, CCT5, MRPL30, ARHGAP39, RAB7A, SLC44A5, MYO5B, TMEM9B, NEK1, CLOCK, TMEM116, NSG1, VCPIP1, KCNQ2, WASHC5, USH2A, PSMD6,
POLR3E, RPS25, NOL4L, COMMD3, TNPO2, PPP6R3, PCDHGA3, TXNL4B, ECHDC2, EIF3G, ZNF616, NEUROD6, CFAP45, ENOPH1, RIPPLY2, SLC75A1, SKIC2, SLC4A7, ALOX12B, SLC25A23, CDC26, COL22A1, MRPL48, CREBBP, UTP25,
OSR2, GTF2I, ANXA7, COX7A2L, GSPT1, RNF182, SNTA1, EHD1, MBLAC2, PSMA1, ITGBL1, DHRS7B, MRPS17, EVC, PPP2R2C, POU4F3, BCORL1, TMEM68, THAP11, HSBP1, B4GALNT3, ATL3, NOCT, ORC6, CHST6,
PPP2R3A, SDHC, RECQL4, AASDH, CXorf65, LYSMD2, SIPA1L3, BRI3BP, CRTC1, ABO, EIF5A, NAPG, FRZB, IRF6, GANAB, METTL24, ALDH3A2, SLC9A2, LATS2, TMEM8B, XPA, CDH9, DNAH10, DYNLT3, GCM2,
PSMB2, ZFAND2B, ARL15, TAGAP, MCUR1, PLB1, GPC1, CSNK2A2, TMEM263, SGPL1, PAQR9, SLC35F3, TEAD1, MRPS34, MAPK1, U2AF2, SENP2, DTX3L, ST13, HDAC1, RBM10, CPA3, AQP3, DNAJA2, WDR5,
XPO5, NPL, PARP8, PRSS35, PARP6, MMD2, KCTD6, CTDNEP1, SFXN3, HAUS5, PRMT7, SULT1C2, KRIT1, SEC13, TBC1D7, RPE, ZAP70, P3H2, RNF152, DNAJC28, SUSD6, IL1R1, GPN1, NDUFAF3, RAB10,
GDAP2, INPP1, WSB2, VPS28, ITIH4, TRPS1, IGSF8, ORAI2, RBPMS, CCNO, RTP2, MBNL3, MTPAP, ZXDC, KLHL22, IL7R, GPBP1, UBXN2B, TANGO2, NDUFS3, GPKOW, UHRF2, DYTN, IFT140, CYB5R1,
E2F8, JAGN1, COPS8, MORC3, SMOC2, SEMA3E, NPTX1, HOXD4, EIF4G1, DNAJB11, TUBD1, CCNJ, CCND2, CCDC63, WNT7B, PYROXD1, C12orf42, NOP2, AKT3, DOCK4, OLA1, RNF4, EXOC6, MYNN, DUSP12,
GSE1, RPS6KB1, CDNF, AGTPBP1, FAM20B, CPOX, ABCF1, ORC2, MBTD1, RTP4, SLC25A46, FAM220A, MTMR3, NFU1, PGM2L1, BCL7C, DAPK2, TMED7, CDK14, RBBP4, API5, C1R, TSC2, PRRX1, NT5C3A,
LIN37, MEMO1, SH3TC2, GUK1, PPIB, ATP5MK, MLYCD, GRIP1, EFNA3, BPNT1, HNRNPL, SLC27A3, SURF6, ITM2B, IPO7, MPDZ, MCU, IP6K2, GKN1, ARF4, STON1, FKBP8, BOLL, CHN1, ARCN1,
NOC4L, KCTD12, UBE2Z, MBD1, CIB2, ATG13, TMEM9, ZBTB11, TMEM114, ABHD17C, EGFL7, KCNG3, MRPS18C, TEKT3, REEP2, FAT4, NCBP2, NFIB, C2CD5, MAPK7, VMP1, RAB38, KCNQ5, FEM1A, RGS11,
GRIK4, ULBP1, SH3GL1, DTWD1, PORCN, PCDHGB2, NT5C, ACKR2, TRIM23, VAMP2, MAPK14, ZDHHC23, SENP6, ZCWPW1, RPP25, SEPHS2, CFAP299, BHLHA9, NARF, LOC100129361, SND1, OR7C2, INSIG2, POLR2J, MIMS2,
HTR7, SLC24A3, LYG1, C11orf68, ZFP92, WASHC3, VPS54, HNRNPUL2, ARPC3, KCNU1, CPSF6, DGKB, CERS1, LHPP, MED16, OR4K2, CECR2, RCHY1, MTX1, ALG2, FHIP2B, SPATA6, DDHD2, DNAJC14, SLC36A2,
TLR2, RNF128, GRIPAP1, SDHB, DMRTA1, ZCCHC9, MTPN, PEAK1, FOXK1, MSRB1, ESM1, ATAD2, CCDC157, C21orf91, ORAI1, CHST2, IL9R, EPHA7, CASZ1, VPS36, HSD17B4, ZFAND3, C12orf57, NCAPH2, RETREG3,
KIT, SEC23IP, ANXA11, FOXG1, HSD17B12, RHOT2, ABI1, AHDC1, MICALL1, RNF167, POMGNT2, DENND2B, ZRANB3, NLGN1, EXTL2, CASP7, AMN, NELL2, KHDRBS3, LOC102288414, UBTF, FAM229B, PLEKHG5, RRAS2, KATNA1,
HAGH, UBE2G2, ASPHD2, SAMM50, DCLK2, CLPTM1L, FBXW11, MYOC, PRKG1, PIP4K2C, MFAP3, RAD18, MTMR12, GPR3, CPNE7, IFNGR2, SEPTIN9, CLBA1, HPN, DCHS1, AP5M1, PUS10, USP16, LMO7, TRIM35,
PPP6R2, YEATS4, RASL11A, C1RL, CLK4, POPDC1, GNL1, PCLO, YTHDF3, POP1, DCTN2, DVL1, PGS1, HPS6, SKAP2, GPR155, GOLGA1, KLF13, PCDH20, MGAT3, PTBP2, CSAD, FUT2, SRPK2, BRINP1,
SLC25A29, PSMD5, SLAMF1, HRAS, PGM5, MYSM1, ZCCHC18, BZW1, THBS3, CNFN, PRKRIP1, CSTF1, GSTM1, CTSF, SNIP1, PDS5A, CDK7, OSTF1, YRDC, PPP1R7, GLS, CRLF1, CCDC28A, DCAKD, NECAP2,
CUL3, AMER3, CRX, OR9A2, PPP1R9A, DHX33, CBFB, C15orf40, PTCD3, ALLC, GBP4, EXTL3, TRIM44, CFAP95, ARF6, CHST11, EIF3E, MRPS16, CCDC85A, PDHA1, KLF14, MRTFA, CETN1, LRRTM1, YDJC,
ENO1, CCNG1, RAB8B, TMEM135, OVCA2, TENM4, ADNP2, AP1G1, DNAJA4, TNFSF13B, UCHL5, PRPF19, MTFR1L, ACTR3, PRKCZ, TEX36, SYCE3, SAP30BP, LMBRD2, PCDHGA4, ADAMTS14, SLC25A22, WAC, EFCC1, ZNF18,
ZC3H12B, GPHN, ITGA7, NUDT17, HMGCL, LRP12, DCAF4, TMEM98, MND1, PARN, DNASE1L2, CORO2B, NETO1, SHPK, IL16, GIP, DENND1C, TOMM70

Low expression (695):
GTSE1, HOXA3, KCNJ8, TJP3, SH2D1B, USP50, SFTPC, IMPDH1, GOT1L1, MYO10, KLK14, PCSK9, CHAF1B, ADORA3, DNAJB13, PTH, KASH5, MS4A13, SMPDL3A, VAT1L, CDKN1A, SCP2D1, GP6, SLC47A1, ART1,
KCNH2, KCTD8, KRT75, ERICH6B, CATSPER3, OR51B6, RAB22A, RDH16, PTF1A, LRRC43, TMEM207, STK36, CFAP77, CATSPER2, TTC29, FAM124B, AFAP1L1, ANGPTL3, KRT26, GREM1, DNAAF9, CFAP65, ITGA5, THTPA, CD300LG,
FXYD5, PADI4, UPK3B, PIK3CG, INO80C, GMNN, IFT172, SLPI, STK40, RPA2, CASP3, FOSL1, LCORL, ASB15, HERC4, KLK5, CDC50B, PAH, DDIT4L, FYB1, PACC1, NUDT4, GPR183, HCK, ZMIZ1,
FIGLA, BARHL2, TAPBP, FBXO36, GLOD5, ISG15, FNDC11, CAPSL, IFT27, C16orf95, SPEM2, RRAS, HMGB4, FGF23, ELMOD2, NTRK2, TMEM132D, HOXC6, SULT6B1, STK11IP, MMP3, PIK3AP1, PLEKHS1, TEX35, OPN1LW,
GALNT12, AVPR2, CD80, CTNNAL1, ITGAX, BCL6B, SERPINI2, SPATA31F1, AMHR2, MIA2, NUDCD2, DLL4, SELE, LSM12, CDK15, RNF138, UTRN, MYOT, DIPK2A, ITGB5, ABTB2, DNAAF11, UGT2B17, CD180, ALOX5,
LOC100507656, OGFOD3, KYAT1, CPNE3, HCRTR2, ZNF598, SUSD3, KGD4, NOC3L, FTCD, ITGA2, STYXL1, PAK4, YPEL1, IRX3, DEPTOR, AKR1B10, EPHX3, EPYC, SPSB2, TUBE1, COL4A3, SATB1, PPP2R1A, DIO1,
HOXC11, TMEM209, FZD6, KIF2C, MAGEA11, NME5, SPAG11B, XIRP1, CYB5D1, RYR1, HIF1A, STK11, MAP3K10, BSDC1, SPACA3, FERMT3, UBL5, MIA, RAD51B, KCNMB1, ARHGAP31, RANBP6, MPZL3, LIN28B, CRYBA2,
C2CD4A, GRK4, SLC10A7, CMC2, PROKR2, NSUN3, CD69, TLR7, BEX3, UBASH3A, EDN2, MAT1A, IL17RC, RAI14, PDE1C, PLD1, COA4, C16orf54, GPR141, AIPL1, BRCA1, RGMA, ZC2HC1C, TMEM109, CAND2,
TATDN3, VGLL1, JCAD, ANKRD60, PTGES3L, KBTBD12, PCSK7, SESN3, PRKAG3, NOM1, KCNH8, GRIP2, GP1BB, NFKB2, TEX264, PREX1, CHPT1, ZNF2, GATA3, RGCC, TSHZ2, TCF21, KRT32, RHBDL3, IGFBPL1,
DNASE1, ERVFRD-1, PLP2, F2RL2, PIGZ, NRG2, PCDHB14, TEAD4, ADORA2A, METTL14, GRHL2, LOC100505478, SERPINA12, GPC2, FREY1, FBXO5, ZIC5, SH2B2, PNP, LTBR, HORMAD1, SORCS1, EXD1, CYP1A1, TNFRSF13C,
CPSF2, PENK, FKBP6, OR10S1, CIMIP2B, LGALS9B, TLCD3B, CLU, APOC2, GDPD3, TIMM22, LCMT2, IRF7, KCNH5, SPTSSB, LGR6, SOX8, NMUR1, N4BP3, S100A6, PAPLN, CPT1A, DNAAF5, KCNH7, PATL1,
JUND, TSTD2, BPI, BRD8, RSPO1, SLC25A30, FANCM, BBOX1, SEMA3A, SOX5, GARNL3, KCNJ14, TAS2R16, HESX1, ADAMTS16, ADAM28, ASB10, IGSF1, PNLIP, ACADM, AVPR1A, OR4K5, ZNRF1, MRPL19, FAM221A,
LRRC52, MEFV, HYAL4, BMF, CCL11, FCRL1, NRM, LRP2BP, C1orf52, BMX, RPS6KB2, KLHL14, GUCY1A1, CDK5RAP1, LETM2, ARHGEF10L, TSHZ1, PTCRA, MEOX2, NUAK1, PDE6D, GPR33, RRH, GULP1, MCPH1,
GBX1, CAMP, WDPCP, CEP41, LIMS2, CCR7, HCAR2, FOXL1, LOC730159, TMPRSS11F, PBDC1, VDR, RHPN2, NGRN, CIB1, ANKRD2, EBF2, CLDN4, HMMR, MR1, GRM2, FHIT, B4GALNT2, OTX1, CYB5R2,
IL36R, RPS27L, DMTF1, RNASE9, BNC2, ADHFE1, BRINP3, GRB7, SLCO1B3, HAND1, NDUFB4, EPO, CA9, FOXF2, TREX1, CDS1, PARP9, GPC6, CLIC1, DACT2, SMG7, SLC35F4, ART5, CLN6, MOGAT1,
CCNE2, RNF183, CCDC182, SCAPER, HCN4, MINPP1, PLK3, DNLZ, OR10Q1, UGT2B28, DRC3, HIVEP1, ANKRD11, KCNN3, RIPOR3, TSSK4, CDT1, TMEM252, FTMT, MT-ND3, CFAP36, TSPAN32, CEACAM19, BMP10, MMP19,
COXFA4L3, CST7, SCGB3A2, ZNF266, TIGD3, AQP2, CDC25C, PUDP, KLHL1, IGF2R, WFS1, GLIS1, PRPF18, ANGPTL2, CCDC17, PDP2, KCNT1, NOG, ZNF449, ATOH1, MACROH2A2, RPL3L, RBM44, MTBP, RUNDC3B,
MLANA, ZNF3, TRIM56, MYH7, CCDC191, MCM3AP, TPH1, FUCA2, NMB, SLC22A2, TMEM97, EFS, PAK2, CLEC11A, SOS1, SMIM8, HNMT, PACSIN2, LGSN, DNAJC18, FBXO17, MAB21L2, SPIDR, APOA1, CLEC7A,
IFNLR1, PCDH17, SHH, MRPL58, GPX5, TMOD1, BCL2, CCN3, CISH, PRDM14, IGFBP7, CAPZA3, SELP, KCNA6, RPRD1B, P3H4, EPGN, CIMAP1C, HPCAL1, ENPEP, TAS2R40, SSC5D, HOXB6, LGALS4, PDK4,
RALB, HSPA13, ZMPSTE24, CLCN1, TFE3, CHIA, RAB39A, PRPS2, PRAP1, SUB1, CD79B, ROR2, SLC7A6OS, DTYMK, CEP63, GJD4, COL9A3, PROX2, ACTBL2, UBQLN2, GABRA3, CUX2, TMEM163, CACNG4, INPPL1,
DNAAF6, ZNF726, RUBCNL, PMEPA1, A4GALT, PSMB11, NUDT16, S100A5, PILRA, PLCB3, FANCD2, VAPA, ST3GAL1, STAMBPL1, HMGXB4, CASQ2, FLII, TMEM171, GALK1, SGSM3, KNTC1, APLF, SOWAHB, PNMA5, CERS4,
PLSCR1, GIMAP8, LAMTOR1, S1PR3, CD300LD, HES7, GOLGA5, RFC3, CCDC9B, PCCA, VILL, FAM209B, CERS5, ELF3, RAB29, ITFG2, ZNF839, PTN, LRRC46, CCR4, SMC6, ABCC12, NMUR2, LZTS3, SACK1C,
EMILIN3, COQ10B, TRAF5, GDF15, GNGT2, HGS, F7, GARIN2, RAB32, SPATA9, OAT, AKNAD1, VEGFB, NR1H4, MASP2, RDM1, ISG20, HTT, ALG5, POLR3B, MRPL24, PATZ1, ZNF879, MAN2B1, FIG4,
NEU3, GRM8, NPHP1, DYNLT4, ACSM3, ATXN7, PJVK, CD274, GPRC5B, HELT, CERS3, POLQ, CCDC89, KCTD19, ALDH3A1, OSCP1, RUSC1, SLC43A3, ARID5B, BBS5, TRAPPC5, BRME1, IRGC, MAPK6, USP29,
FNDC9, SOX17, FFAR3, PPM1K, TSPEAR, TMEM225, DTX1, POLK, CPA5, CHSY3, CYP20A1, ARRB1, DUSP7, ITGA2B, CNN2, LRATD2, RIPPLY3, FBXW2, ACRBP, ANKFN1, TFAP2D, SPR, HSD17B13, CABP4, SAMD11,
CARF, DNAJC24, TBX3, EDEM1, MAP3K20, MMRN2, FBXO24, SOX15, HOXA5, MMP7, CNPPD1, SERPINB12, PHOX2A, CARD19, ZKSCAN5, TICRR, TSC22D1, CSN3, GUCY2D, NHERF1, NUMB, CLEC5A, GINS1, TMEM89, SYNE1,
SLC40A1, SULT1C3, EPOP, MRPS2, FAM216B, SCNM1, AZGP1, ZDHHC9, XIRP2, GPR15, KCND1, PPY, PLD2, WNT10A, PLAC8, ZFAND2A, KLHL18, FCGR2A, HIKESHI, DPPA4, APOA5, PRPSAP1, FLRT1, RPAP1, KRABD3,
TUT4, POU3F4, MOSPD1, HOXA10, LRRC18, GFI1, DNAJC11, MOGAT2, GGCX, ABCA4, TMEM253, ACP6, APP, CAMSAP3, BRWD3, AIMP1, CYB561, GP9, MOB1A, XDH

Set: peripeduncular nucleus
A group of neuron cell bodies that form a thin, caplike configuration over the dorsolateral aspect of the crus cerebri; many of its cells are acetylcholinesterase positive. (Uber Anatomy Ontology, UBERON_0002144)
